Organism: Macaca mulatta
Source: Gene Ontology annotations
Aspect: biological process
Evidence codes: IEA electronic annotation

Genes annotated directly (3):
- COX10: involved in, IEA
- COX15: involved in, IEA
- CYBA: involved in, IEA

Further genes annotated to more specific terms (36):
A0A5F7ZCK0, A0A5F8AA20, BCS1L, C4orf52, CEP89, COA1, COA3, COA4, COA5, COA6, COA7, COX11, COX16, COX17, COX18, COX19, COX20, COX3, FASTKD3, LOC695277, LOC716161, LYRM7, OCIAD2, PET100, PL-5283,
SCO1, SMIM20, SURF1, TIMM21, TMEM223, TTC19, UQCC1, UQCC2, UQCC3, UQCC5, UQCC6

GO term: cytochrome complex assembly
The aggregation, arrangement and bonding together of a cytochrome complex. A cytochrome complex is a protein complex in which at least one of the proteins is a cytochrome, i.e. a heme-containing protein involved in catalysis of redox reactions.
Identifier: GO:0017004
Parent terms: is a protein-containing complex assembly
Child terms with annotated genes: respiratory chain complex IV assembly (31); respiratory chain complex III assembly (8)
